microRNA set: UACAUGU
Species: Homo sapiens
Database: miEAA, miRBase Seed family mature

microRNAs (1):
- hsa-miR-4666a-5p
